positive regulation of glomerulus development
Homo sapiens, Harmonizome dataset GO Biological Process Annotations 2015

Any process that increases the rate, frequency or extent of glomerulus development, the progression of the glomerulus over time from its initial formation until its mature state. The glomerulus is a capillary tuft surrounded by Bowman's capsule in nephrons of the vertebrate kidney. (Gene Ontology, GO_0090193)

Link: http://amigo.geneontology.org/amigo/term/GO:0090193
Set type: biological process

Genes (8):
- ADIPOQ (adiponectin, C1Q and collagen domain containing)
- AGTR2 (angiotensin II receptor type 2)
- EGR1 (early growth response 1)
- NOG (noggin)
- PAX2 (paired box 2)
- PDGFB (platelet derived growth factor subunit B)
- RET (ret proto-oncogene)
- SERPINB7 (serpin family B member 7)
